Intracranial Aneurysm
Homo sapiens, miEAA, HMDD precursor

microRNAs (10):
- hsa-mir-24-1
- hsa-mir-34c
- hsa-mir-23b
- hsa-mir-133b
- hsa-mir-29b-2
- hsa-mir-455
- hsa-mir-146a
- hsa-mir-143
- hsa-mir-145
- hsa-mir-34b
